Organism: Drosophila melanogaster
Source: FlyBase gene groups

Members (3):
- CG2930 (uncharacterized protein)
- CG9444 (uncharacterized protein)
- yin (yin)

Gene group: Slc15 family of peptide transporters (SLC15)
Identifier: FBgg0000666
Parent terms: subgroup of Transmembrane carrier proteins (SLC)
